C7orf43
Homo sapiens, miEAA, miRTarBase mature

microRNAs (11):
hsa-miR-106b-5p, hsa-miR-17-5p, hsa-miR-20a-5p, hsa-miR-20b-5p, hsa-miR-30a-5p, hsa-miR-30b-5p, hsa-miR-30c-5p, hsa-miR-30d-5p, hsa-miR-30e-5p, hsa-miR-519d-3p, hsa-miR-93-5p
